microRNA set: Neurotransmitter receptors and postsynaptic signal transmission
Species: Homo sapiens
Database: miEAA, miRPathDB Reactome mature

microRNAs (20):
- hsa-miR-1268a
- hsa-miR-1268b
- hsa-miR-143-3p
- hsa-miR-212-3p
- hsa-miR-224-5p
- hsa-miR-382-3p
- hsa-miR-4527
- hsa-miR-4665-3p
- hsa-miR-4670-5p
- hsa-miR-4729
- hsa-miR-483-3p
- hsa-miR-550a-3p
- hsa-miR-5696
- hsa-miR-585-3p
- hsa-miR-586
- hsa-miR-6503-5p
- hsa-miR-651-3p
- hsa-miR-6750-5p
- hsa-miR-6822-5p
- hsa-miR-9-3p
